Organism: Homo sapiens
Source: Enrichr library huMAP
Set type: proteins that physically interact with the named protein or belong to its complex
Resource: http://proteincomplexes.org/

Genes (13):
- SIL1 (SIL1 nucleotide exchange factor)
- PSMD5 (proteasome 26S subunit, non-ATPase 5)
- PSMD1 (proteasome 26S subunit, non-ATPase 1)
- PSMD3 (proteasome 26S subunit, non-ATPase 3)
- PDK4 (pyruvate dehydrogenase kinase 4)
- PSMD14 (proteasome 26S subunit, non-ATPase 14)
- PSMD2 (proteasome 26S subunit ubiquitin receptor, non-ATPase 2)
- PSMD4 (proteasome 26S subunit ubiquitin receptor, non-ATPase 4)
- PSMD12 (proteasome 26S subunit, non-ATPase 12)
- PSMD13 (proteasome 26S subunit, non-ATPase 13)
- PSMD7 (proteasome 26S subunit, non-ATPase 7)
- PSMC1 (proteasome 26S subunit, ATPase 1)
- PAAF1 (proteasomal ATPase associated factor 1)

Gene set: PSMD8
